Organism: Homo sapiens
Source: Harmonizome dataset GeneRIF Biological Term Annotations
Set type: biological term
Association: gene-biological term associations from literature-supported statements describing functions of genes
Measurement: association by literature curation

Genes (234):
ABCB1, ABCG2, ACE, ACE2, ACVR1B, ADAM17, ADIPOQ, ADM, AGER, AGT, AGTR1, AKT1, ALDH3A1, ALOX12, ALOX15, AMH, ANGPT1, ANGPTL4, ANKRD1, ANO1, ANXA5, APOE, AQP9, BAX, BCL2,
BCL3, BECN1, BSG, CALB2, CALM1, CAPN1, CAPNS1, CARTPT, CASR, CCL11, CCL17, CCL2, CCL24, CCL26, CCL27, CCL3, CD14, CD38, CD4, CD44, CD81, CD82, CD99, CDC42, CDH1,
CDH5, CFTR, CHPF, CHSY1, CREB1, CRP, CSF3, CSTF2T, CXCL8, CXCR4, CYP17A1, CYP24A1, CYP27B1, DBH, DDAH1, DHCR24, DPP4, DRD4, EDN1, EDNRB, EGF, ELN, ENG, ENO1, EPAS1,
ESR1, EYA2, EZH2, F2, FAS, FBXW7, FCER2, FCRL3, FGF23, FN1, FOXO1, FOXP3, GABBR1, GABBR2, GATA3, GPC1, GSTM1, GSTT1, HAMP, HAVCR2, HIF1A, HMOX1, HRAS, HSF1, HSPG2,
ICAM1, ICOS, IFNA1, IFNG, IGF1, IGFBP3, IL10, IL12RB2, IL13, IL15, IL17A, IL18, IL1B, IL2, IL23A, IL2RA, IL33, IL4, IL5, IL6, ITGA4, ITGAM, ITGAV, ITGB1, ITGB3,
JUN, KCNMA1, KCNMB1, L1CAM, LEPR, LGALS13, LTBP1, MAPK1, MAPK3, MAPK8, MBL2, MECOM, MIR206, MMP1, MMP10, MMP9, MTHFR, MTOR, MTTP, MYC, MYLK, NF1, NFKB1, NOS3, NR1I3,
NRP1, OXTR, PARP1, PDLIM2, PECAM1, PGF, PGR, PI3, PIM1, PLA2G4A, PPP2R3C, PRDM16, PRKAB1, PRKAR1A, PRKCE, PRKCZ, PRPF8, PSG5, PSIP1, PTGIS, PTGS1, PTGS2, PTK2, PTK2B, PTPRO,
PUF60, RAC1, REST, RETN, RLN1, ROCK1, S100A12, SDC3, SELP, SERPINA1, SETBP1, SF3B1, SGK1, SIRT1, SLC12A1, SLC25A13, SLC30A1, SMAD2, SMAD3, SNAI1, SNCA, SOCS3, SPP1, STAT3, STIM1,
TAAR1, TCF7L2, TERT, TGFB1, TGFBR1, TGFBR2, TLR2, TLR4, TMPRSS2, TNF, TNFAIP3, TNFSF10, TNFSF12, TNFSF13, TNFSF13B, TNIP3, TP53, TP63, TPMT, TRAF1, TREM1, TRPM8, TRPV1, TTR, TUBB3,
UGT1A1, VCAM1, VEGFA, VEGFC, VWF, WFDC1, WNK1, ZDHHC19, ZNF750

Gene list: augmented
